Organism: Homo sapiens
Source: Gene Ontology annotations
Aspect: biological process
Evidence codes: IBA biological aspect of ancestor; IEA electronic annotation; IEP expression pattern; ISS sequence or structural similarity

Genes annotated directly (5):
- CAPN3 (calpain 3): involved in, IEA
- FLOT2 (flotillin 2): involved in, IEP PMID:25105415; IBA; IEA
- KLHL41 (kelch like family member 41): involved in, ISS; IBA; IEA
- TRIP4 (thyroid hormone receptor interactor 4): involved in, ISS; IEA
- ZFP36L1 (ZFP36 like 1 zinc finger CCCH-type): involved in, ISS; IEA

Further genes annotated to more specific terms (61):
- MEF2C (myocyte enhancer factor 2C)
- SMARCB1 (SWI/SNF related BAF chromatin remodeling complex subunit B1)
- PRICKLE1 (prickle planar cell polarity protein 1)
- RIPOR2 (RHO family interacting cell polarization regulator 2)
- SMARCC1 (SWI/SNF related BAF chromatin remodeling complex subunit C1)
- ACTB (actin beta)
- DPF3 (double PHD fingers 3)
- TGFB1 (transforming growth factor beta 1)
- LRRC8A (leucine rich repeat containing 8 VRAC subunit A)
- MYF6 (myogenic factor 6)
- RANBP3L (RAN binding protein 3 like)
- ARID1B (AT-rich interaction domain 1B)
- PPARD (peroxisome proliferator activated receptor delta)
- IGFBP3 (insulin like growth factor binding protein 3)
- SMARCD3 (SWI/SNF related BAF chromatin remodeling complex subunit D3)
- MYF5 (myogenic factor 5)
- NOTCH1 (notch receptor 1)
- MIR199A1 (microRNA 199a-1)
- TBX3 (T-box transcription factor 3)
- ARID2 (AT-rich interaction domain 2)
- SMARCA2 (SWI/SNF related BAF chromatin remodeling complex subunit ATPase 2)
- SOX8 (SRY-box transcription factor 8)
- SRA1 (steroid receptor RNA activator 1)
- KAT5 (lysine acetyltransferase 5)
- MAPK14 (mitogen-activated protein kinase 14)
- BOC (BOC cell adhesion associated, oncogene regulated)
- MUSTN1 (musculoskeletal, embryonic nuclear protein 1)
- MYOD1
- ARID1A (AT-rich interaction domain 1A)
- SMARCA4 (SWI/SNF related BAF chromatin remodeling complex subunit ATPase 4)
- SOX4 (SRY-box transcription factor 4)
- PHF10 (PHD finger protein 10)
- MAP3K5 (mitogen-activated protein kinase kinase kinase 5)
- SMARCE1 (SWI/SNF related BAF chromatin remodeling complex subunit E1)
- AKIRIN1 (akirin 1)
- EID2B
- HIF1AN (hypoxia inducible factor 1 subunit alpha inhibitor)
- SOX9 (SRY-box transcription factor 9)
- ANKRD2 (ankyrin repeat domain 2)
- TMEM182 (transmembrane protein 182)
- SOSTDC1 (sclerostin domain containing 1)
- BTG1 (BTG anti-proliferation factor 1)
- DDIT3 (DNA damage inducible transcript 3)
- SMARCD1 (SWI/SNF related BAF chromatin remodeling complex subunit D1)
- ACTL6B (actin like 6B)
- RBM24 (RNA binding motif protein 24)
- XKR8 (XK related 8)
- CSRP3 (cysteine and glycine rich protein 3)
- SMYD1 (SET and MYND domain containing 1)
- ACTL6A (actin like 6A)
- PBRM1 (polybromo 1)
- PLCB1 (phospholipase C beta 1)
- BRD7 (bromodomain containing 7)
- SMARCC2 (SWI/SNF related BAF chromatin remodeling complex subunit C2)
- DLL1 (delta like canonical Notch ligand 1)
- ZFHX3 (zinc finger homeobox 3)
- SMARCD2 (SWI/SNF related BAF chromatin remodeling complex subunit D2)
- MYOG (myogenin)
- ID3 (inhibitor of DNA binding 3)
- MSTN (myostatin)
- BMP4 (bone morphogenetic protein 4)

GO term: regulation of myoblast differentiation
Any process that modulates the frequency, rate or extent of myoblast differentiation. A myoblast is a mononucleate cell type that, by fusion with other myoblasts, gives rise to the myotubes that eventually develop into skeletal muscle fibers.
Identifier: GO:0045661
Parent terms: is a regulation of cell differentiation
Regulates: regulates myoblast differentiation
Child terms with annotated genes: negative regulation of myoblast differentiation (20); positive regulation of myoblast differentiation (44); regulation of cardiac muscle cell myoblast differentiation (1)
